Organism: Mus musculus
Source: Alliance of Genome Resources disease annotations
Evidence codes: IEA electronic annotation

Associated genes (1):
- Pdcd1 (programmed cell death 1): implicated via orthology, IEA based on PDCD1 (Hsa)

Disease: infantile onset multisystem autoimmune disease 4
An infantile onset multisystem autoimmune disease characterized by onset of various autoimmune diseases in early childhood that has material basis in homozygous mutation in the PDCD1 gene on chromosome 2q37.
Identifier: DOID:0061163
Synonyms: AIMTBS; autoimmune disease with susceptibility to mycobacterium tuberculosis
Parent terms: is a autosomal recessive disease; is a infantile onset multisystem autoimmune disease; is a tuberculosis
